# NCOA2 (nuclear receptor coactivator 2)

Organism: Homo sapiens
Source: ChEA3 tissue library, muscle
Content: genes co-expressed with the factor in samples of this tissue

Co-expressed genes (300):
LRP6, LNPEP, SPG11, BLTP1, MYO9A, RALGAPA1, MED13, BRD10, ATAD2B, MED13L, DYRK1A, NHLRC2, HELZ, PCM1, DMXL1, ASH1L, BRWD1, BIRC6, DOP1A, PPP1R9A, SETD2, LIFR, HIPK3, RICTOR, CEP350,
CRYBG3, SMAD4, NSD1, ELF2, RNF19A, ATG2B, BMPR1A, BPTF, KMT2C, TET2, PHIP, DICER1, UBR5, USP34, CHD9, ARHGEF12, MGA, SCAF8, ANK2, WDR7, ATF7IP, KAT6A, ZNF407, FAM135A, ALMS1,
MTR, ATE1, VPS13C, ZNF507, HECTD4, TOGARAM1, GPATCH2L, BAZ2B, ZNF644, DMD, NR2C2, CLASP1, ZBTB37, MKLN1, PPP6R3, KANSL1, ZNF780B, VPS13D, UBN2, PARD3, HECTD1, AKAP9, PIKFYVE, ROCK2, CHD6,
TTBK2, DENND4C, TUT4, MYCBP2, ZNF33A, LONP2, WDFY3, NFIB, NCOA1, USP47, KANSL1L, ZNF236, HERC1, SNX13, KLHL24, CEP192, ANKRD17, ARID2, APC, ZNF510, CEP85L, PCNX1, PPM1L, SENP6, RAPGEF6,
BRAF, MRTFB, ARFGEF1, ZNF292, NFIA, RAB11FIP1P1, INO80D, ZBED6, ZBTB20, VPS13A, ELK4, UBR2, DDX6, PHC3, HEATR5B, ERCC6L2, ICE1, QKI, GIGYF2, UTRN, LCOR, SOS1, N4BP2L2, RBSN, ZFX,
MLH3, XRN1, GAPVD1, USF3, CPEB4, SYNE1, RC3H1, NIPBL, VPS8, PLEKHM3, SSH2, SP4, ERBIN, PTPN4, STON2, RNF169, NAA25, ARHGAP5, TNRC6B, VEZT, ZNF606, DOCK4, HMBOX1, HOOK3, MDM4,
TAF1, PIAS2, ANO6, JAK2, LRBA, FNIP1, UBR1, ZNF148, TCP11L2, NCOR1, TRIP12, MDN1, USP24, BICRAL, CACUL1, AKAP6, FILIP1, PHF3, TNKS, NF1, MARCHF6, SETBP1, KCNRG, ZNF782, PDS5B,
HUWE1, TTN, ZNF772, ZNF460, RIF1, BMP2KL, TNIK, RBM12B, ZNF652, ZNF573, TDRD3, TCF4, ATRX, ARID1B, CPLANE1, MKRN5P, PCF11, MAP3K4, TNKS2, STAG1, XPO4, SPAG9, MORC3, CLOCK, PROX1,
PREX2, RAPGEF2, RP11-213G2.3, ATXN1, FGD4, ZNF248, DDI2, GARNL3, GAB1, SYNE2, ZNF808, CDKAL1, TULP4, MTRNR2L6, CAMSAP2, ARFGEF2, CLASP2, TTC21B, ICE2, ZNF704, RMND5A, RREB1, ZNF594, LRIG2, WDR33,
RANBP2, ZNF776, ANKAR, CDK13, HIPK1, ZFYVE16, ZNF91, KMT2E, POU2F1, ZDBF2, ZNF264, ZBTB10, KIAA0232, USP9X, RP11-274B21.1, MAP3K2, SFMBT2, PCDHGB8P, GREB1L, ZNF417, RB1CC1, ARHGAP10, DUSP16, AKAP13, UBE3A,
KDM3B, HCFC2, SCAPER, YTHDC2, MON2, FANCC, GARRE1, SNX27, ZBTB44, AC003989.4, ZC3H6, ARIH1, FBXW7, ZC3H12C, NBEA, ASXL2, PIK3R1, KAT6B, SMG1P5, PIK3R4, IKZF2, FBXO38, AC096949.1, SOX6, TFDP2,
FRY, SETX, RBM15, PIAS1, BDP1, FAT4, ACOX1, C2CD5, PRKAA2, EPS15, TMEM131L, SENP7, VCPIP1, KMT2A, AC013461.1, ZNF514, ITSN2, DENND4A, RALGAPA2, CENPC, CDS2, RP11-176H8.1, PTPRM, BTBD7, MPDZ
